# Congenital posterior occipital alopecia

Organism: Homo sapiens
Source: Human Phenotype Ontology gene annotations

Loss of hair in the occipital region of the scalp with congenital onset.

Genes with this phenotype in their diseases (1):
- HRAS (HRas proto-oncogene, GTPase): Woolly hair nevus (ORPHA:79414, frequent)

Identifier: HP:0007534
Parent terms: is a Congenital abnormal hair pattern
